DG(22:1(13Z)/22:2(13Z,16Z)/0:0)
Homo sapiens, Harmonizome dataset HMDB Metabolites of Enzymes

Link: http://www.hmdb.ca/metabolites/HMDB07639
Set type: metabolite
Association: protein-metabolite associations by manual literature curation
Measurement: association by literature curation

Genes (120):
- AGK (acylglycerol kinase)
- AKAP13 (A-kinase anchoring protein 13)
- ARAF (A-Raf proto-oncogene, serine/threonine kinase)
- ARHGAP29 (Rho GTPase activating protein 29)
- ARHGAP45 (Rho GTPase activating protein 45)
- ARHGEF2 (Rho/Rac guanine nucleotide exchange factor 2)
- ARHGEF28 (Rho guanine nucleotide exchange factor 28)
- AWAT1 (acyl-CoA wax alcohol acyltransferase 1)
- AWAT2 (acyl-CoA wax alcohol acyltransferase 2)
- BRAF (B-Raf proto-oncogene, serine/threonine kinase)
- CDC42BPA (CDC42 binding protein kinase alpha)
- CDC42BPB (CDC42 binding protein kinase beta)
- CDC42BPG (CDC42 binding protein kinase gamma)
- CDIPT (CDP-diacylglycerol--inositol 3-phosphatidyltransferase)
- CDS1 (CDP-diacylglycerol synthase 1)
- CDS2 (CDP-diacylglycerol synthase 2)
- CEL (carboxyl ester lipase)
- CHN1 (chimerin 1)
- CHN2 (chimerin 2)
- CHPT1 (choline phosphotransferase 1)
- CIT (citron rho-interacting serine/threonine kinase)
- DAGLA (diacylglycerol lipase alpha)
- DAGLB (diacylglycerol lipase beta)
- DEF8 (differentially expressed in FDCP 8 homolog)
- DGAT1 (diacylglycerol O-acyltransferase 1)
- DGAT2 (diacylglycerol O-acyltransferase 2)
- DGAT2L6 (diacylglycerol O-acyltransferase 2 like 6)
- DGKA (diacylglycerol kinase alpha)
- DGKB (diacylglycerol kinase beta)
- DGKD (diacylglycerol kinase delta)
- DGKE (diacylglycerol kinase epsilon)
- DGKG (diacylglycerol kinase gamma)
- DGKH (diacylglycerol kinase eta)
- DGKI (diacylglycerol kinase iota)
- DGKK (diacylglycerol kinase kappa)
- DGKQ (diacylglycerol kinase theta)
- DGKZ (diacylglycerol kinase zeta)
- GAL3ST1 (galactose-3-O-sulfotransferase 1)
- GMIP (GEM interacting protein)
- KSR1 (kinase suppressor of ras 1)
- KSR2 (kinase suppressor of ras 2)
- LIPC (lipase C, hepatic type)
- LIPE (lipase E, hormone sensitive type)
- LIPF (lipase F, gastric type)
- LIPG (lipase G, endothelial type)
- LPL (lipoprotein lipase)
- MOGAT1 (monoacylglycerol O-acyltransferase 1)
- MOGAT2 (monoacylglycerol O-acyltransferase 2)
- MOGAT3 (monoacylglycerol O-acyltransferase 3)
- MYO9A (myosin IXA)
- MYO9B (myosin IXB)
- PCYT1A (phosphate cytidylyltransferase 1A, choline)
- PDZD8 (PDZ domain containing 8)
- PGS1 (phosphatidylglycerophosphate synthase 1)
- PITPNM1 (phosphatidylinositol transfer protein membrane associated 1)
- PLCB1 (phospholipase C beta 1)
- PLCB2 (phospholipase C beta 2)
- PLCB3 (phospholipase C beta 3)
- PLCB4 (phospholipase C beta 4)
- PLCD1 (phospholipase C delta 1)
- PLCD3 (phospholipase C delta 3)
- PLCD4 (phospholipase C delta 4)
- PLCE1 (phospholipase C epsilon 1)
- PLCG1 (phospholipase C gamma 1)
- PLCG2 (phospholipase C gamma 2)
- PLCH1 (phospholipase C eta 1)
- PLCH2 (phospholipase C eta 2)
- PLCZ1 (phospholipase C zeta 1)
- PLEKHM1 (pleckstrin homology and RUN domain containing M1)
- PLEKHM1P1 (pleckstrin homology and RUN domain containing M1 pseudogene 1)
- PLEKHM3 (pleckstrin homology domain containing M3)
- PLPP1 (phospholipid phosphatase 1)
- PLPP2 (phospholipid phosphatase 2)
- PLPP3 (phospholipid phosphatase 3)
- PNLIP (pancreatic lipase)
- PNLIPRP1 (pancreatic lipase related protein 1)
- PNLIPRP2 (pancreatic lipase related protein 2 (gene/pseudogene))
- PNLIPRP3 (pancreatic lipase related protein 3)
- PNPLA2 (patatin like domain 2, triacylglycerol lipase)
- PNPLA3 (patatin like domain 3, 1-acylglycerol-3-phosphate O-acyltransferase)
- PNPLA4 (patatin like domain 4, phospholipase and triacylglycerol lipase)
- PRKCA (protein kinase C alpha)
- PRKCB (protein kinase C beta)
- PRKCD (protein kinase C delta)
- PRKCE (protein kinase C epsilon)
- PRKCG (protein kinase C gamma)
- PRKCH (protein kinase C eta)
- PRKCI (protein kinase C iota)
- PRKCQ (protein kinase C theta)
- PRKCZ (protein kinase C zeta)
- PRKD1 (protein kinase D1)
- PRKD2 (protein kinase D2)
- PRKD3 (protein kinase D3)
- RACGAP1 (Rac GTPase activating protein 1)
- RAF1 (Raf-1 proto-oncogene, serine/threonine kinase)
- RAPGEF2 (Rap guanine nucleotide exchange factor 2)
- RASGRP1 (RAS guanyl releasing protein 1)
- RASGRP2 (RAS guanyl releasing protein 2)
- RASGRP3 (RAS guanyl releasing protein 3)
- RASGRP4 (RAS guanyl releasing protein 4)
- RASSF1 (Ras association domain family member 1)
- RASSF5 (Ras association domain family member 5)
- ROCK1 (Rho associated coiled-coil containing protein kinase 1)
- ROCK2 (Rho associated coiled-coil containing protein kinase 2)
- SGMS1 (sphingomyelin synthase 1)
- SGMS2 (sphingomyelin synthase 2)
- SNTG1 (syntrophin gamma 1)
- STAC (SH3 and cysteine rich domain)
- STAC2 (SH3 and cysteine rich domain 2)
- STAC3 (SH3 and cysteine rich domain 3)
- TNS2 (tensin 2)
- TRPC3 (transient receptor potential cation channel subfamily C member 3)
- TRPC6 (transient receptor potential cation channel subfamily C member 6)
- TRPC7 (transient receptor potential cation channel subfamily C member 7)
- UNC13A (unc-13 homolog A)
- UNC13B (unc-13 homolog B)
- UNC13C (unc-13 homolog C)
- VAV1 (vav guanine nucleotide exchange factor 1)
- VAV2 (vav guanine nucleotide exchange factor 2)
- VAV3 (vav guanine nucleotide exchange factor 3)
